# icosapentaenoate metabolites biosynthesis

Organism: Homo sapiens
Source: Biocyc, Enrichment Map gene sets

Genes (3):
- ALOX5 (arachidonate 5-lipoxygenase)
- LTA4H (leukotriene A4 hydrolase)
- PTGS2 (prostaglandin-endoperoxide synthase 2)

Identifier: PWY-8399
